Gene list: Golgi localization (GO:0051645)
Species: Drosophila melanogaster
Database: FlyEnrichr library GO Biological Process GeneRIF
Set type: genes linked to the term through PubMed papers that mention both

Genes (21):
Hrs, N, garz, Grasp65, how, sau, arm, 192347, strat, Klp64D, Chc, Rab8, if, spdo, Egfr, BicD, Rab1, scb, Syx1A, grk, dsh
